nuclear glucocorticoid receptor binding
Rattus norvegicus, Gene Ontology annotations

Binding to a nuclear glucocorticoid receptor.

Identifier: GO:0035259
Parent terms: is a nuclear receptor binding
Aspect: molecular function
Evidence codes: IBA biological aspect of ancestor; IDA direct assay; IEA electronic annotation; IPI physical interaction; ISO sequence orthology

Genes annotated directly (20):
- Cebpb (CCAAT/enhancer binding protein beta): enables, IPI with Nr3c1 PMID:20155810
- Ep300 (EP300 lysine acetyltransferase): enables, IDA PMID:17884810
- Ets2 (ETS proto-oncogene 2, transcription factor): enables, IDA PMID:11279115
- Fkbp4 (FKBP prolyl isomerase 4): enables, IEA; ISO
- Flt3 (Fms related receptor tyrosine kinase 3): enables, IPI with Nr3c1 PMID:18261979
- Ipo13 (importin 13): enables, IPI with Nr3c1 PMID:16809634
- Ncoa2 (nuclear receptor coactivator 2): enables, IPI with RGD:732227 PMID:9742117
- Ncoa6 (nuclear receptor coactivator 6): enables, IPI with RGD:732227 PMID:10866662
- Ncor2 (nuclear receptor co-repressor 2): enables, IPI with RGD:10691 PMID:15870285
- Nr4a1 (nuclear receptor subfamily 4, group A, member 1): enables, IPI with UniProtKB:P04150 PMID:15591535; IBA
- Nr4a2 (nuclear receptor subfamily 4, group A, member 2): enables, IBA; ISO
- Nr4a3 (nuclear receptor subfamily 4, group A, member 3): enables, IPI with UniProtKB:P04150 PMID:15591535; IBA
- Nrip1 (nuclear receptor interacting protein 1): enables, IBA; ISO
- Pias2 (protein inhibitor of activated STAT, 2): enables, IPI with RGD:732227 PMID:11117529
- Psmc3ip (PSMC3 interacting protein): enables, IDA PMID:11739747
- Smad3 (SMAD family member 3): enables, IEA; ISO
- Stat3 (signal transducer and activator of transcription 3): enables, IPI with Nr3c1 PMID:20155810
- Stat5b (signal transducer and activator of transcription 5B): enables, ISO
- Tacc1 (transforming, acidic coiled-coil containing protein 1): enables, ISO
- Ywhah (tyrosine 3-monooxygenase/tryptophan 5-monooxygenase activation protein, eta): enables, IEA; ISO
